Curated gene-disease associations, Comparative Toxicogenomics Database
Organism: Homo sapiens

Polyneuropathies: EPO (PMID 17010629); PNPLA6 (PMID 22819951); SCP2 (PMID 16685654)
Polyneuropathy, Hearing Loss, Ataxia, Retinitis Pigmentosa, And Cataract: ABHD12 (OMIM 612674)
Polyostotic osteolytic dysplasia, hereditary expansile: TNFRSF11A (OMIM 174810)
Polyposis Syndrome, Hereditary Mixed, 2: BMPR1A (OMIM 610069)
Polyps: HIC1 (PMID 21297660)
Pontocerebellar Hypoplasia: TOE1 (PMID 28092684)
Pontocerebellar Hypoplasia Type 1: EXOSC3 (PMID 22544365); VRK1 (OMIM 607596)
Pontocerebellar Hypoplasia Type 2A: TSEN54 (OMIM 277470)
Pontocerebellar Hypoplasia Type 2B: TSEN2 (OMIM 612389)
Pontocerebellar Hypoplasia Type 2C: TSEN34 (OMIM 612390)
Pontocerebellar Hypoplasia Type 3: PCLO (OMIM 608027)
Pontocerebellar Hypoplasia Type 6: RARS2 (OMIM 611523)
Popliteal Pterygium Syndrome: IRF6 (OMIM 119500)
Popliteal Pterygium Syndrome, Lethal Type: RIPK4 (OMIM 263650)
Porencephaly: COL4A1 (PMID 23225343, 607595); COL4A2 (OMIM 614483)
Porokeratosis, disseminated superficial actinic 1: MVK (PMID 22983302)
Porphyria, Acute Hepatic: ALAD (OMIM 612740)
Porphyria, Acute Intermittent: HMBS (PMID 6132132, 8772850)
Porphyria, Erythropoietic: UROS (OMIM 263700)
Porphyria, Variegate: PPOX (OMIM 176200)
Porphyrias: ALAS1 (PMID 9222176)
Porphyrias, Hepatic: ALAD (PMID 1905639, 3684400)
Port-Wine Stain: GNAQ (PMID 23656586); RASA1 (PMID 14639529)
Posterior Leukoencephalopathy Syndrome: TGFB1 (PMID 29483653)
Posterior column ataxia with retinitis pigmentosa: FLVCR1 (OMIM 609033)
Postoperative Pain: ABCB1 (PMID 20627697); CRHR1 (PMID 28434951)
Potassium aggravated myotonia: SCN4A (PMID 16832098)
Potocki-Lupski syndrome: FLCN (OMIM 610883); RAI1 (PMID 17517686)
Preaxial deficiency, postaxial polydactyly and hypospadias: HOXA13 (PMID 24239177)
Preeclampsia Eclampsia 4: STOX1 (OMIM 609404)
Pregnancy Complications: FAAH (PMID 16886060); HSD11B2 (PMID 11932298); JAK2 (PMID 19636672)
Pregnancy, Ectopic: CRISP3 (PMID 19282327)
Prekallikrein Deficiency: KLKB1 (OMIM 612423)
Premature Ovarian Failure 2a: DIAPH2 (OMIM 300511)
Premature Ovarian Failure 2b: POF1B (OMIM 300604)
Premature Ovarian Failure 3: FOXL2 (OMIM 608996)
Premature Ovarian Failure 5: NOBOX (OMIM 611548)
Premature Ovarian Failure 6: FIGLA (OMIM 612310)
Premature Ovarian Failure 7: NR5A1 (OMIM 612964)
Premature Rupture of Fetal Membranes: SERPINH1 (OMIM 610504)
